Organism: Mus musculus
Source: MSigDB 2026.2.Mm, Mammalian Phenotype Ontology

Members (10):
- Nemf (nuclear export mediator factor)
- Galc (galactosylceramidase)
- Scyl1 (SCY1-like 1 (S. cerevisiae))
- Slc12a6 (solute carrier family 12, member 6)
- Dst (dystonin)
- Arsb (arylsulfatase B)
- Ndrg1 (N-myc downstream regulated gene 1)
- Lpin1 (lipin 1)
- Nmnat2 (nicotinamide nucleotide adenylyltransferase 2)
- Scn8a (sodium channel, voltage-gated, type VIII, alpha)

Set: MP_PERIPHERAL_NERVOUS_SYSTEM_DEGENERATION
a retrogressive impairment of function or destruction of the ganglia and peripheral nerves that lie outside the brain and spinal cord
Exact source: MP:0000958
